Regulator: TAF6 (TATA-box binding protein associated factor 6)
Species: Homo sapiens
Database: RegNetwork

Targets (15):
- CIITA (class II major histocompatibility complex transactivator)
- GTF2E1 (general transcription factor IIE subunit 1)
- RELA (RELA proto-oncogene, NF-kB subunit)
- SH3KBP1 (SH3 domain containing kinase binding protein 1)
- TAF1 (TATA-box binding protein associated factor 1)
- TAF10 (TATA-box binding protein associated factor 10)
- TAF11 (TATA-box binding protein associated factor 11)
- TAF12 (TATA-box binding protein associated factor 12)
- TAF2 (TATA-box binding protein associated factor 2)
- TAF4 (TATA-box binding protein associated factor 4)
- TAF5 (TATA-box binding protein associated factor 5)
- TAF6 (TATA-box binding protein associated factor 6)
- TAF7 (TATA-box binding protein associated factor 7)
- TAF8 (TATA-box binding protein associated factor 8)
- TAF9 (TATA-box binding protein associated factor 9)
